thrombotic thrombocytopenic purpura
Homo sapiens, Rat Genome Database disease ontology annotations

An acquired, congenital, or familial disorder caused by PLATELET AGGREGATION with THROMBOSIS in terminal arterioles and capillaries. Clinical features include THROMBOCYTOPENIA; HEMOLYTIC ANEMIA; AZOTEMIA; FEVER; and thrombotic microangiopathy. The classical form also includes neurological symptoms and end-organ damage, such as RENAL FAILURE.

Identifier: DOID:10772
Synonyms: congenital microangiopathic hemolytic anemia; congenital thrombotic thrombocytopenic purpura; deficiency of Upshaw factor; familial thrombotic microangiopathy; Familial Thrombotic Thrombocytopenia Purpura; Familial Thrombotic Thrombocytopenic Purpura
Parent terms: is a thrombophilia; is a Thrombocytopenic Purpura
Child terms with annotated genes: Thrombotic Thrombocytopenic Purpura, Acquired (2)
Evidence codes: EXP inferred from experiment; IAGP association of genotype and phenotype; IEP expression pattern; ISO sequence orthology

Genes annotated directly (11):
- ADAMTS13 (ADAM metallopeptidase with thrombospondin type 1 motif 13): EXP from CTD PMID:12656756; IAGP from ClinVar; IAGP from OMIM; 22 more
- AP4M1 (adaptor related protein complex 4 subunit mu 1): IAGP from ClinVar PMID:24700674
- CD36 (CD36 molecule (CD36 blood group)): IEP PMID:7529543
- CD46 (CD46 molecule): IAGP from ClinVar; IAGP from ClinVar PMID:25741868
- CFI (complement factor I): IAGP from ClinVar; IAGP from ClinVar PMID:25741868; IAGP from ClinVar PMID:28492532
- F3 (coagulation factor III, tissue factor): EXP from CTD PMID:7740478
- HLA-DQB1 (major histocompatibility complex, class II, DQ beta 1): IAGP PMID:19922436
- PKD1 (polycystin 1, transient receptor potential channel interacting): IAGP from ClinVar PMID:25741868
- PROC (protein C, inactivator of coagulation factors Va and VIIIa): IEP PMID:10936861
- TFPI (tissue factor pathway inhibitor): EXP from CTD PMID:7740478 | treatment, IEP PMID:7740478
- THBD (thrombomodulin): EXP from CTD PMID:7740478

Further genes annotated to more specific terms (1):
VWF
